Set: PMC6046225-aging-10-101485-s002.xlsx-Table S2 - Down-Regulated Genes-Official Gene Symbols Of Down-Regulated Genes
Species: Homo sapiens
Database: Enrichr library Rummagene signatures
Study: PMC6046225
Set type: gene sets mined from supplementary tables of open-access papers
Resource: https://rummagene.com/

Labelled down (1105):
ZNF507, RFC3, CNTLN, FBN2, SLC25A3, NCBP3, DEK, ZSCAN12, AMOTL1, HP1BP3, MYOCD, SRSF2, TRIM44, DROSHA, CEP57, WNT2, MIS18A, SHCBP1, CDH4, CEP162, RBM12B, HYCC1, PXK, HSPA2, RBM14,
SNX5, NUP133, CDCA7, ARHGAP33, CCDC18, ZNF208, TULP3, NSD2, SPC25, RTL8C, FANCB, AMPH, CDC50B, OLFML3, PDHA1, UTP20, FHL3, TRA2B, GPR85, NLN, HAUS2, NR2C2AP, CENPA, TMEM200B, MAB21L2,
SETD2, CCDC152, MTA2, XPO1, AZIN1, ASXL1, RFWD3, GUCY1B1, KIF23, PAWR, RUSF1, IRS1, ZNF735, BUB1B, GPC2, CDCA3, ZNF22, STX2, KIF20A, SGO1, ATP11C, C5, GLI1, TRIP13, CDKAL1,
ROR2, ZNF722, LMNB2, EEF1AKMT2, SMCHD1, PSME3IP1, DDX46, DZIP1L, APOBEC3D, DHFR, ANXA11, PRDM5, LASP1, LRIG3, DZIP3, TGIF2, PXMP2, PATZ1, OXCT1, S100A10, TIPIN, VRK1, PHTF2, VPS16, DDX11,
HUNK, TEAD3, SORBS3, CEP89, WDHD1, EFS, TOX, USP28, HPF1, TOP2B, DLG3, ALMS1, PRRX1, MELK, NEK3, DDX11L8, SNX18, RIMKLB, TFDP1, MLH1, CKAP2, E2F2, POC1A, TPX2, ERLIN1,
HROB, HNRNPU, MKS1, KDM4E, CHML, GOLM1, TP53, MCM2, EXOSC10, ILK, ATG3, LMNA, HEPH, SUV39H2, FOXM1, SHROOM3, TPM4, SMO, CDK15, OIP5, PSMC3, BAHCC1, TCF7L1, APOBEC3H, RNASEH2A,
ZNF107, CDC6, PLEKHG2, LIN9, SACS, RAD51AP1, RUMY4, HSF2, PCLAF, RDX, NID2, IQCB1, NHSL1, SCLT1, SART3, EXOSC8, CALM3, HELLS, XRCC2, BORA, PCDHGA6, CDC42EP4, GRIA4, CLEC14A, APOBEC3F,
SNRPD1, ABCB10, POC5, NPAS4, ERAP1, TEDC2, LRRCC1, HNRNPUL1, NSD3, PCDHGA9, ACAT2, ARHGAP10, EWSR1, CKAP2L, PELI2, MCMBP, SANBR, CENPI, SYT15B, MCM4, TRIP6, RTL8A, CDC25C, NIPSNAP1, KNL1,
SRSF1, CILK1, CTDSP2, EEPD1, ZFPM2, MSH6, ZGRF1, MRPL9, WDR82, STXBP6, THRAP3, PLK1, CNKSR3, OSBPL5, FH, PAXIP1, TRAFD1, KIF18B, RABL3, TSEN15, MYBL2, GTF2I, LBR, ASH2L, MSH2,
NUP214, MEIS2, NCOA2, MCM10, CDKN3, ZDHHC13, DOCK1, CRTC3, SMC6, TTF2, DCN, KIF15, GARRE1, HPDL, ATAD2, ZNF639, FANCL, ZBTB12, FLNA, HAUS1, HNRNPM, ZW10, CNTRL, ODF2, TTYH2,
GINS3, IQGAP3, ZMYND11, EML4, HNRNPA2B1, AMOT, TOP2A, MRPL48, CDH24, RNASEH2B, PI4K2B, TMSB15A, TMEM43, CENPQ, PRR16, GLUL, KLHL13, PTGER2, CHAF1B, ELOVL2, AURKA, POLQ, DNMT3B, ELN, SPATS2L,
CKAP5, EEF2K, EME1, CACYBP, TCF12, HDAC1, SENP7, VPS52, MAT2A, E2F1, MRPL3, SMC4, ZYG11A, ZNF679, PRKD1, MDC1, LANCL1, PDGFRB, MDK, PPIP5K2, PTTG2, HYLS1, VANGL1, RABGAP1, CDC20,
VEZF1, RAD54L, CABLES2, NEMP1, NFYB, TNRC6C, FUBP1, CDC25B, KCTD3, SMAD9, PER3, HNRNPK, COQ3, CDKL5, KPNB1, PHF19, SMAD4, FAM161A, DIAPH3, PRR3, NR2C2, MED14, PLK4, PIF1, IPO8,
CCNE2, LIG3, RPA1, ILF2, SCARA3, VCAN, MYO19, CCNA2, ACTL6A, PABPC4L, MEIS1, ATP23, CENPW, FOSL2, MXRA8, PMF1-BGLAP, MRPL1, ZWINT, UTRN, CALR, POLD3, RBM3, NCAPH2, PRIM2, CWF19L1,
NUP88, BUD13, INCENP, SKP2, ING3, ANP32A, ATP8B3, QKI, KCTD6, AP4S1, PPP1R12A, KIF2A, DHX15, TRERF1, LSM3, TIMELESS, PDLIM7, CDIN1, ARHGEF39, CCDC34, ECT2, FBXO5, TSHZ3, HSD17B11, HAUS8,
VSIG10, FST, NEK2, HNRNPDL, PIK3C2B, CCNB2, STMN1, DNA2, RPA3, ACTN4, SLC25A40, TRIM6, USP1, NUDT13, HMGN2, CREB1, TIAM2, GUSB, RCC1, TCF4, POT1, LOXL1, CENPM, KIF4B, DCHS1,
PCNT, TBC1D5, KIF20B, NNT, DHX9, TMEM97, LIPE, KRAS, NUCKS1, KDM2B, ZMYM4, MACROH2A2, RPL39L, PARP1, MCU, PUS7L, AKAP7, SNRPF, NUP107, MN1, UBE2T, FOXD2, NUDT10, ARHGAP19, IGF2BP2,
SAPCD2, HNRNPR, AKAP5, NSMCE4A, TET2, SPC24, FBXW8, HMGB2, SKA2, DTL, COPS3, CSTF2T, ARPIN, ETAA1, WDR62, PKDCC, CEP41, ASPM, EPB41L2, DEPDC1, C2CD5, FANCD2, FZD2, ENY2, PIP4K2A,
ECHDC3, PKN3, TRAF5, RFC4, NCAPH, ATAD5, PAICS, IPO9, ROCK2, H2AZ1, DAB1, STIL, RUMY3, NUP85, C1QTNF2, SNTB2, SRSF10, BARD1, ZNF367, PPP4R1, USP44, SYT15, UGDH, SMARCE1, ZNF532,
NRM, TONSL, CDKL1, CENPF, ACAA2, SFPQ, H2AZ2, CNN2, H3-5, PKMYT1, NUP155, DHX35, PCDHB7, ASAP1, CENPU, NUP54, CPAP, NUP62, OBI1, KIAA1755, MAGI3, CDR2, DARS2, GINS2, IPO11,
WRN, ICE1, BLM, LSM5, NCAPG2, GPR137C, HNRNPH3, DMC1, ST6GALNAC5, PPP1CC, ALDH7A1, SPIN1, NUDT15, ARHGEF17, CBR3, RFC1, TCF19, SCAF8, IGFLR1, IMPA2, MKI67, C1R, DDIAS, NASP, DGCR8,
ZNF729, CTNNAL1, ARHGAP20, ATOH8, E2F8, CIP2A, BUB1, MATN3, KAT7, SUCLG2, GAL3ST4, RPSA2, CASP2, UBTF, TIPE1, PRR11, CCDC8, RTKN2, PSIP1, PTN, SUN2, KNTC1, MPHOSPH9, CALML4, FANCI,
UBR7, ARL6IP6, PSRC1, MYH9, POLE, PCOLCE, ERCC6L, SMARCB1, SMARCD1, PDHB, MAP4K5, MIS18BP1, ESPL1, FAF1, ALYREF, PSMC3IP, CPSF7, FANCG, MTMR2, PBX1, RACGAP1, DNAJC22, MATN2, LIN7A, SRGAP1,
NUP37, CDC23, CDKN2C, PWP1, CDK1, XKR5, MYH10, MTBP, FAAP24, HNRNPA1, TADA1, ZFHX4, TRAIP, HNRNPH1, EZR, CBX5, TMEM65, CKS2, SRR, STAG1, CCNB1, PMF1, DSCC1, NRAS, CREBBP,
DUT, CPXM1, PBK, METTL18, ENPEP, CDCA2, FECH, RUMY1, TRO, JRK, MED12, MNS1, HEATR6, IDH2, EZH2, HNRNPA1L3, MAP2K4, KIF24, MTHFD1, ARL9, FIGN, MYB, KLF12, RFC5, CTDSPL2,
ZNF496, CHAF1A, TSPOAP1, SUSD5, KIF22, TMEM106C, GPC6, EHMT2, MYOF, PCIF1, MSRB3, NDC80, ENAH, BIRC5, SIX1, FBXO4, ZNF486, TEAD4, SETMAR, ITSN1, MAD2L1, TBL1X, ANLN, GPD2, INAVA,
CCNF, HJURP, P4HA3, LIG1, TSPYL4, MTFR2, PTP4A2, CKS1B, NDC1, CASP8AP2, DERA, PASK, LRR1, SGO2, XRCC6, NCBP1, FANCC, ILF3, RRM1, TET1, SRBD1, BNC2, LMNB1, POGLUT3, TEAD1,
CENPL, MICAL1, RHNO1, PTTG3P, WDR76, PHLPP2, MED13L, RBFOX2, ARHGAP32, RALGPS2, MCM5, CCDC150, MMUT, FIGNL1, PARPBP, FAM111A, ID4, B3GALT2, HASPIN, RB1, RMI1, CAND2, NUP160, ANKRD28, HAUS4,
SUPT16H, EPS8, USP13, DLGAP5, KANK1, RAF1, ZNF362, FLOT1, ANP32E, RBBP8, HSD17B6, COL14A1, TMPO, LCTL, MYL6, CYB5R5, GNB4, RPSA, MRE11, EXO1, AMOTL2, SRSF6, ESCO2, KIF2C, SRSF7,
PTTG1, ITGB3BP, PHB2, NCAPG, CHD3, NCOR1, RAD21, STK33, TRDMT1, CASP6, DRD1, KCNJ8, BACE1, NEIL3, NDE1, IMMP1L, METAP1, KCNK2, SEC23A, SETSIP, ADCY3, GTSE1, LDB3, PHF14, AXL,
G2E3, CDC45, DDX19B, POU6F1, INTS7, MMS22L, ZNF711, CLDN11, AURKB, ASF1B, RRM2, CEP70, ADGRG6, CDH11, RBM14-RBM4, PRKCA, CCHCR1, HNRNPL, MRPL11, HMGB3, ZNF445, RMI2, DONSON, ARID5B, RTL3,
SPAG5, HRCT1, ADSL, SMC2, USP39, DHFR2, RBMS3, CLSPN, TGFB1I1, FBXO43, BCL2, FANCA, GPR161, ALG10B, HHIP, ZNF136, POLA1, HNRNPD, RAD18, TNS2, TMSB10, CBX2, KIFC1, ZNF512B, SRSF3,
PHGDH, TPGS2, NFIX, HS6ST1, PTGES3L, NSL1, RAD54B, NID1, ZNF506, EXOSC9, TMEM18, GPSM2, ZBTB8A, AGK, H3-3A, TRPC6, CORO1A, ZBED3, RIF1, SESTD1, ITPRIPL1, SNAI2, TRIM28, NAGA, CENPN,
CUL4A, DCLRE1B, ELF4, TSPAN2, MPDZ, AUNIP, CPSF6, CENPK, FOXJ2, API5, DDAH2, LIN54, PBRM1, COMMD4, NCAPD3, PRPS2, TNRC6A, MCM7, UHRF1, PPP2R3A, JADE1, SUMO3, MCM3, TICRR, GINS1,
PHF2, SOCS2, TOPBP1, MTHFD1L, SNX7, SLBP, FKBP3, KIF14, HNRNPA1L2, MAGOHB, EPHB4, SCML2, RBBP7, IRAK1BP1, SYDE2, SKA3, TESMIN, NEURL1B, ZNF99, KDM4F, FZD7, CEP152, NT5C, DYNC2I2, CDT1,
EIF4G2, CDC25A, MND1, CCDC138, BUB3, SUPT20H, TIFA, DYNC1I2, METAP1D, NR2F1, NSD1, DTYMK, SLF1, CSE1L, SPIN4, SFXN2, RAD1, CEP128, MCM8, RASL11B, SEPHS1, CDCA5, CNOT7, PPIL2, COX20,
DCLRE1A, NCAPD2, FEN1, ERI2, RNF216, FERMT2, TRPC3, BRCA1, PDE7B, TMA16, ZNF880, KHDRBS1, IFT122, H2AX, SV2A, ORC1, RAD51D, TEAD2, RSBN1L, TRMT9B, SLFN13, HMCN1, CFL2, DBF4, RBM17,
GNAI3, IRAK4, KIF11, FAM162B, GLI2, ADAMTS15, TTI1, ZNF91, NUP153, SAE1, CUEDC1, NUF2, SNRPA, GAS2L3, EFNB3, SMAD3, NUDT1, CPS1, TAF9B, CRISPLD2, CC2D2A, RBL1, GEN1, GIPC3, ID2,
SKA1, CENPO, ELP4, PTBP1, CDC7, OLFML2A, CREB3L1, BCAM, MIOS, DSN1, HAUS5, CENPP, NUAK2, SYNCRIP, FANCE, DCK, RTL8B, PFAS, MED20, PRC1, TRPC5, DNAJC9, BRCA2, FBL, CDCA8,
SH3BP4, DOK5, NUSAP1, HMMR, KIF18A, MCUB, RIBC2, SMC1A, PRKCI, BCKDHB, MARCKS, PRIM1, RBM12, COL16A1, MRPL13, TTK, NMI, ANKRD50, LSM8, SCMH1, APOBEC3G, TCERG1, MOV10, APOBEC3B, KAZALD1,
SLFN11, GEMIN2, NUDT21, MCM6, PIMREG, FKBP5, KDM4D, APCDD1, PTMA, TK1, ALG10, PDS5B, CDCA7L, NUDT11, GLIPR2, FES, ARHGAP11A, UBE2C, GMNN, HMGB1, TDP1, NDUFA9, SACK1D, ZRANB3, KIF17,
LRRC40, TYMS, KNSTRN, MXD3, HAAO, PLCB1, POLD1, BRIP1, ZWILCH, RBBP4, CSDC2, TENT5B, MED22, HIRIP3, HTR1B, DDX12P, HNRNPF, KIF4A, NOD1, TROAP, CENPH, PDE7A, CENPE, SUMO2, KDM1A,
AQR, PLPP3, ITGBL1, TACC3, RAD51, SYNE2, CIT, ORC6, DNMT1, POLA2, TUBB, CEP78, TRIM59, IRGM, TFDP3, RAB42, CHTF18, PAK3, ANP32CP, TUBA1B, SMC3, DEPDC1B, MTCL1, ACRV1, SHMT1,
SBF2, WDR5, ZNF827, NPR3, CEP192, SENP1, PHKA2, SET, GINS4, KMT2E, RHOA, POLE2, MRPL23, TBL1Y, SPTLC3, RUMY2, CSRP2, CHEK1, CEP55, BLMH, MRPS9, MASTL, HMGXB4, TUBGCP3, TRIOBP,
RBMX, MBOAT2, GANAB, RANBP1, EFCAB7
